# Decreased level of histidine-rich glycoprotein

Organism: Homo sapiens
Source: Human Phenotype Ontology gene annotations

Decrease of these levels result in increased inhibition of fibrinolysis and reduced inhibition of coagulation

Genes with this phenotype in their diseases (1):
- HRG (histidine rich glycoprotein): hereditary thrombophilia due to congenital histidine-rich (poly-L) glycoprotein deficiency (OMIM:613116, 1/1)

Identifier: HP:0040227
Parent terms: is a Abnormality of the common coagulation pathway
